Organism: Homo sapiens
Source: Harmonizome dataset InterPro Predicted Protein Domain Annotations
Set type: protein domain
Association: protein-protein domain associations by sequence similarity to domain signatures
Measurement: association by computational motif search

Genes (10):
SLC30A10, SLC30A3, SLC30A4, SLC30A6, SLC30A5, SLC30A9, SLC30A8, SLC30A2, SLC30A7, SLC30A1

Gene set: Cation efflux protein
Link: https://www.ebi.ac.uk/interpro/entry/IPR002524
